ADRB1 (Homo sapiens): relations recorded in curated interaction databases

ADRB1 interacts with ADORA1 (IntAct) [PMID 23291003]; ADRA2A (BIND/HPRD) [PMID 12529373]; ADRB2 (BioGRID) [PMID 21614075]; ARRB1 (IntAct/DIP/BioGRID/HPRD) [PMID 10862778, 18787115]; ARRB2 (IntAct/DIP/BioGRID) [PMID 18787115]; DLG1 (HPRD) [PMID 16316992]; DLG4 (BioGRID/HPRD) [PMID 10995758, 11526121]; DLGAP2 (HPRD) [PMID 11700307]; DRD4 (IntAct/DIP) [PMID 22723743]; GIPC1 (BIND/BioGRID/HPRD) [PMID 12724327]; GOPC (IntAct/HPRD) [PMID 16316992]; GPRASP1 (BIND/IntAct/BioGRID/HPRD) [PMID 15086532, 15452121]; GPRASP2 (BIND/IntAct/BioGRID/HPRD) [PMID 15086532]; GRB2 (BIND/HPRD) [PMID 9843378]; HSBP1 (IntAct) [PMID 23381222]; MAGI1 (IntAct) [PMID 16316992]; MAGI2 (IntAct/BioGRID/HPRD) [PMID 11526121, 16316992, 16533813]; MAGI3 (IntAct/HPRD) [PMID 16316992]; NOS1 (HPRD) [PMID 12184796]; SH3GL2 (BIND/HPRD) [PMID 10535961]; SH3GL3 (BIND/HPRD) [PMID 10535961]; SNTA1 (BioGRID) [PMID 15123239]; USP20 (BioGRID) [PMID 30538132].
ADRB1 is in a complex with AKAP5 (CORUM) [PMID 16940053, 17170109]; CXCR4 (CORUM) [PMID 25775528]; DLG1 (CORUM) [PMID 17170109]; PRKAR2A (CORUM) [PMID 16940053, 17170109]; PRKAR2B (CORUM) [PMID 16940053].